GO term: regulation of platelet activation
Species: Bos taurus
Database: Gene Ontology annotations
Description: Any process that modulates the rate or frequency of platelet activation. Platelet activation is a series of progressive, overlapping events triggered by exposure of the platelets to subendothelial tissue.
Identifier: GO:0010543
Parent terms: is a regulation of cell activation
Regulates: regulates platelet activation
Child terms with annotated genes: negative regulation of platelet activation (12); positive regulation of platelet activation (7); regulation of platelet aggregation (18)
Aspect: biological process
Evidence codes: IBA biological aspect of ancestor; IEA electronic annotation; ISS sequence or structural similarity

Genes annotated directly (5):
- FCER1G (Fc epsilon receptor Ig): involved in, IEA
- FUNDC2 (FUN14 domain containing 2): involved in, ISS
- HRG (histidine rich glycoprotein): involved in, ISS; IBA
- SYK (spleen associated tyrosine kinase): involved in, IEA
- TEC (tec protein tyrosine kinase): involved in, IEA

Further genes annotated to more specific terms (26):
SERPINE2, TMX1, CELA2, ALOX12, PRKCA, PDGFA, PRKG1, E1B863, CD9, GP9, PRKCD, VPS33B, ADAMTS18, GP5, ADGRG1, P00974, SELP, PLEK, APOE, GP1BA, F11R, EMILIN2, MMRN1, SVEP1, A0AAF6ZA83,
SH2B3
